GO term: microtubule nucleation by interphase microtubule organizing center
Species: Canis lupus familiaris
Database: Gene Ontology annotations
Description: The 'de novo' formation of a microtubule by the interphase microtubule organizing center during interphase, the stage of cell cycle between successive rounds of chromosome segregation.
Identifier: GO:0051415
Synonyms: IMTOC-mediated microtubule nucleation during interphase; interphase microtubule nucleation by interphase microtubule organising centre; interphase microtubule nucleation by interphase microtubule organizing center; interphase microtubule organizing center-mediated microtubule nucleation during interphase; microtubule nucleation during interphase by IMTOC; microtubule nucleation during interphase by interphase microtubule organizing center
Parent terms: is a microtubule nucleation by microtubule organizing center
Aspect: biological process
Evidence codes: IEA electronic annotation

Genes annotated directly (1):
- MZT1 (mitotic spindle organizing protein 1): involved in, IEA
